Gene set: PMC10363146-41598 2023 38681 MOESM1 ESM.pdf-338-AATK AATK
Species: Homo sapiens
Database: Enrichr library Rummagene kinases
Study: PMC10363146
Set type: gene sets mined from supplementary tables of open-access papers
Resource: https://rummagene.com/

Genes (26):
- ADAMTS1 (ADAM metallopeptidase with thrombospondin type 1 motif 1)
- AMMECR1L (AMMECR1 like)
- BCL9L (BCL9 like)
- DLC1 (DLC1 Rho GTPase activating protein)
- EGR3 (early growth response 3)
- FERMT2 (FERM domain containing kindlin 2)
- FHIP1B (FHF complex subunit HOOK interacting protein 1B)
- GEM (GTP binding protein overexpressed in skeletal muscle)
- HNRNPU (heterogeneous nuclear ribonucleoprotein U)
- INTS6 (integrator complex subunit 6)
- MAK16 (MAK16 homolog)
- NFKB1 (nuclear factor kappa B subunit 1)
- NOP16 (NOP16 nucleolar protein)
- PHC2 (polyhomeotic homolog 2)
- PPP1R15A (protein phosphatase 1 regulatory subunit 15A)
- RGS2 (regulator of G protein signaling 2)
- SERTAD3 (SERTA domain containing 3)
- SIK1 (salt inducible kinase 1)
- SLC2A14 (solute carrier family 2 member 14)
- SLC2A3 (solute carrier family 2 member 3)
- SRF (serum response factor)
- TFRC (transferrin receptor)
- TGIF2 (TGFB induced factor homeobox 2)
- TNFAIP3 (TNF alpha induced protein 3)
- WDR43 (WD repeat domain 43)
- ZBED4 (zinc finger BED-type containing 4)
